# somite 3

Organism: Danio rerio
Source: FishEnrichr library Phenotype GeneRIF Predicted zscore
Set type: genes predicted for the term from their co-expression with genes already linked to it

Genes (101):
- apela (apelin receptor early endogenous ligand)
- ybx1 (Y box binding protein 1)
- metap2b (methionyl aminopeptidase 2b)
- elavl1a (ELAV like RNA binding protein 1a)
- ttk (ttk protein kinase)
- cdx4 (caudal type homeobox 4)
- dhx16 (DEAH-box helicase 16)
- amotl2a (angiomotin like 2a)
- smarca4a (SWI/SNF related BAF chromatin remodeling complex subunit ATPase 4a)
- cdc6 (cell division cycle 6 homolog (S. cerevisiae))
- nucleolin (nucleolin multifunctional protein)
- vrtn (vertebrae development associated)
- sox11b (SRY-box transcription factor 11b)
- dld (deltaD)
- sae1 (SUMO1 activating enzyme subunit 1)
- tbx16 (T-box transcription factor 16)
- cxcr4a (C-X-C motif chemokine receptor 4a)
- dtl (denticleless E3 ubiquitin protein ligase adapter)
- stm (starmaker)
- gpc4 (glypican 4)
- kri1 (KRI1 homolog)
- rarab (retinoic acid receptor, alpha b)
- ctcf (CCCTC-binding factor (zinc finger protein))
- nipblb (NIPBL cohesin loading factor b)
- arf5 (ADP-ribosylation factor 5)
- sp1 (sp1 transcription factor)
- cnot8 (CCR4-NOT transcription complex, subunit 8)
- tbxta (T-box transcription factor Ta)
- hspb1 (heat shock protein family B (small) member 1)
- bmp2b (bone morphogenetic protein 2b)
- smad5 (SMAD family member 5)
- ryk (receptor like tyrosine kinase)
- gdf3 (growth differentiation factor 3)
- lfng (LFNG O-fucosylpeptide 3-beta-N-acetylglucosaminyltransferase)
- fzd7b (frizzled class receptor 7b)
- pnn (pinin, desmosome associated protein)
- snai1a (snail family zinc finger 1a)
- leo1 (LEO1 component of Paf1/RNA polymerase II complex)
- smo (smoothened, frizzled class receptor)
- rac1a (Rac family small GTPase 1a)
- ruvbl1 (RuvB-like AAA ATPase 1)
- vangl2 (VANGL planar cell polarity protein 2)
- dkc1 (dyskerin pseudouridine synthase 1)
- cyp26a1 (cytochrome P450 family 26 subfamily A member 1)
- ruvbl2 (RuvB-like AAA ATPase 2)
- rbmx (RNA binding motif protein X-linked)
- etv4 (ETS variant transcription factor 4)
- uhrf1 (ubiquitin-like with PHD and ring finger domains 1)
- bms1 (BMS1 ribosome biogenesis factor)
- gbx1 (gastrulation brain homeobox 1)
- ccnd1 (cyclin D1)
- hes6 (hes family bHLH transcription factor 6)
- etv5b (ETS variant transcription factor 5b)
- akap12b (A-kinase anchoring protein 12b)
- snu13b (SNU13 homolog, small nuclear ribonucleoprotein b (U4/U6.U5))
- selenoh (selenoprotein H)
- wnt11 (wingless-type MMTV integration site family, member 11)
- aurka (aurora kinase A)
- mapk14a (mitogen-activated protein kinase 14a)
- her7 (hairy and enhancer of split related-7)
- foxd3 (forkhead box D3)
- vgll4l (vestigial like 4 like)
- ajuba (ajuba LIM protein)
- sfrp1a (secreted frizzled-related protein 1a)
- sox3 (SRY-box transcription factor 3)
- fbl (fibrillarin rRNA 2'-O-methyltransferase)
- slc43a1a (solute carrier family 43 member 1a)
- prim1 (DNA primase subunit 1)
- sall4 (spalt-like transcription factor 4)
- eve1 (even-skipped-like1)
- brd2a (bromodomain containing 2a)
- ror2 (receptor tyrosine kinase-like orphan receptor 2)
- dpy30 (dpy-30 histone methyltransferase complex regulatory subunit)
- dvl2 (dishevelled segment polarity protein 2)
- med27 (mediator complex subunit 27)
- id1 (inhibitor of DNA binding 1, HLH protein)
- gspt1l (G1 to S phase transition 1, like)
- nop10 (NOP10 ribonucleoprotein homolog (yeast))
- cdt1 (chromatin licensing and DNA replication factor 1)
- cdc25b (cell division cycle 25B)
- sox11a (SRY-box transcription factor 11a)
- ezh2 (enhancer of zeste 2 polycomb repressive complex 2 subunit)
- ddx39ab (DExD-box helicase 39Ab)
- asb11 (ankyrin repeat and SOCS box containing 11)
- esco2 (establishment of sister chromatid cohesion N-acetyltransferase 2)
- gar1 (GAR1 ribonucleoprotein)
- ssrp1a (structure specific recognition protein 1a)
- tdgf1 (teratocarcinoma-derived growth factor 1)
- vox (ventral homeobox)
- foxi1 (forkhead box i1)
- hdac1 (histone deacetylase 1)
- hcfc1a (host cell factor C1a)
- her1 (hairy-related 1)
- ddx27 (DEAD-box helicase 27)
- arf1 (ARF GTPase 1)
- cdkn1ca (cyclin dependent kinase inhibitor 1Ca)
- mych (myelocytomatosis oncogene homolog)
- chd7 (chromodomain helicase DNA binding protein 7)
- tp53 (tumor protein p53)
- snw1 (SNW domain containing 1)
- ncaph (non-SMC condensin I complex, subunit H)
